# extracellular matrix organization

Organism: Danio rerio
Source: FishEnrichr library Phenotype GeneRIF Predicted zscore
Set type: genes predicted for the term from their co-expression with genes already linked to it

Genes (89):
meis1b, col18a1a, lamb1a, cyp26b1, frem1b, egfl6, cdon, abcc6a, frem3, itga8, mmp14a, mvp, adgrg6, mmp2, pard6gb, mmp14b, lum, boc, epha4a, hey1, col1a1b, plod1a, prdm5, sox9a, jag1b,
fzd2, creb3l2, vgll4b, vap, disp1, hmcn2, hes1, frem2a, ptch2, ackr3b, sox5, fbn3, col4a6, fras1, prdm1a, tfap2c, wls, itgb1a, wnt5b, ntn2, adgra2, angptl2b, and1, col12a1b, mdka,
sparc, tp63, pdgfra, cfl1l, fgfrl1b, bmp2a, col1a1a, hapln1a, and2, net1, gli2b, aqp3a, rpl5a, ptgs2a, lama5, pax9, sulf1, gli2a, fbln1, grhl1, vwa2, dlx3b, bhlha9, il6st, klf6a,
loxa, itgav, kremen1, fgfr2, cav1, yap1, col4a5, sdc2, sp9, notch3, col11a2, twist3, cnn2, s1pr1
